HP_SMALL_FOR_GESTATIONAL_AGE
Homo sapiens, MSigDB 2026.2.Hs, Human Phenotype Ontology

Small for gestational age. Smaller than normal size according to sex and gestational age related norms, defined as a weight below the 10th percentile for the gestational age. [https://orcid.org/0000-0002-6410-0882]

Exact source: HP:0001518

Members (307):
ABCB11, ABCB4, ABCC8, ACADVL, ACTB, ADA2, AK2, ALB, ALG12, ALG8, ANAPC1, AR, ARID2, ASCL1, ASH1L, ATP8B1, AUTS2, B4GALT1, BLM, BSND, BUB1B, CAMK2B, CARS1, CAV1, CCDC8,
CCNQ, CDAN1, CDK4, CDKN1C, CENPE, CEP57, CILK1, CLCNKA, CLCNKB, CLTCL1, CNKSR2, CNOT1, CNTN1, COG7, COL1A1, COL1A2, COQ7, CORIN, COX20, CPLX1, CREB3L1, CREBBP, CRIPT, CRLS1, CTBP1,
CTCF, CTNNB1, CUL7, CYB5A, CYB5R3, DALRD3, DEF6, DHDDS, DHX9, DLK1, DNA2, DNAJC21, DNM2, DST, DTYMK, DYRK1A, EHMT1, EIF2S3, EMG1, EP300, EPCAM, ERCC2, ERCC5, ERCC6, ESAM,
FAM111A, FANCA, FANCC, FANCD2, FANCE, FARSB, FASTKD5, FBN1, FBXL4, FBXO22, FGFRL1, FIG4, FLCN, FLT1, FRYL, FZD4, GALK1, GATA1, GATA6, GCK, GINS3, GK, GMNN, GNPTAB, GON4L,
GRB10, GRIN2A, GTF2E2, GTF2H4, GUF1, GUK1, H19, HADHA, HEATR3, HMGA2, HNF1A, HSD11B2, HUWE1, HYMAI, IARS1, IFT140, IGF1, IGF2, IGHMBP2, INS, INSR, IRF6, ITPR1, JKAMP, KANSL1,
KARS1, KCNJ1, KCNJ11, KDM2B, KDM6B, KICS2, KIF22, LARS2, LETM1, LIG4, LMBRD1, LONP1, LRP5, LRPPRC, MAGEL2, MAMLD1, MAPKAPK5, MAU2, MBTPS1, MCTP2, MED16, MEG3, MMACHC, MPV17, MRPS16,
MSX1, MTO1, MUSK, MYH3, NCAPD2, NCAPD3, NCAPH, NDN, NDP, NDUFA6, NDUFB7, NDUFB8, NECTIN1, NGLY1, NHEJ1, NKX3-2, NOTCH3, NPHS1, NR1H4, NR4A2, NSD2, NSF, NSMCE3, NSUN2, NUDT2,
NUP188, OBSL1, OCA2, ORC1, OTUD5, PALB2, PAM16, PAX2, PBX1, PDHA1, PET100, PEX2, PHOX2B, PIK3C2A, PIK3R1, PLAG1, PLAGL1, PNPLA6, POC1A, POLR1A, POLR3A, POR, PPFIA3, PPFIBP1, PPP1R15B,
PPP2R3C, PPP2R5C, PQBP1, PRDX1, PRKAR1A, PRPS1, PSMD12, PTCD3, PTF1A, PTS, PUF60, RAI1, RBBP8, RBMX, RECQL4, RET, RNU2-2, RNU4ATAC, RNU5B-1, RNU6ATAC, RPL11, RPL15, RPL18, RPL26, RPL27,
RPL31, RPL35, RPL35A, RPL5, RPL8, RPL9, RPS10, RPS15A, RPS17, RPS19, RPS20, RPS24, RPS26, RPS27, RPS28, RPS29, RPS6KA3, RPS7, RTL1, SALL1, SBDS, SEC61A1, SHROOM4, SIN3A, SIX2,
SKIC2, SKIC3, SLC12A1, SLC16A2, SLC25A24, SLC26A2, SLC35C1, SLC4A10, SMAD4, SMARCAL1, SNIP1, SNRPN, SPR, SRCAP, SRP54, STAG1, STAMBP, STOX1, SUCLA2, SUPT7L, SYNE1, TAF11, TAF13, TALDO1, TAPT1,
TBL1XR1, TBR1, THOC2, THRB, TIMM22, TMEM70, TONSL, TP63, TRAIP, TRMT1, TRMT10A, TSHR, TSR2, UBR1, UQCRC2, UQCRFS1, VARS2, VPS13B, VPS33B, WBP4, WDR4, WDR73, WDR83OS, WSB2, YIPF5,
YY1, ZFP57, ZNF335, ZNF668, ZNF699, ZNF808, ZRSR2
